microRNA set: Toxic Encephalopathy
Species: Homo sapiens
Database: miEAA, HMDD precursor

microRNAs (2):
- hsa-mir-22
- hsa-mir-34a
